GO term: negative regulation of chondrocyte hypertrophy
Species: Gallus gallus
Database: Gene Ontology annotations
Description: Any process that stops, prevents or reduces the frequency, rate or extent of chondrocyte hypertrophy.
Identifier: GO:1903042
Synonyms: down regulation of chondrocyte hypertrophy; down-regulation of chondrocyte hypertrophy; downregulation of chondrocyte hypertrophy
Parent terms: is a negative regulation of cell growth; is a negative regulation of developmental growth; is a negative regulation of chondrocyte development; is a regulation of chondrocyte hypertrophy
Regulates: negatively regulates chondrocyte hypertrophy
Aspect: biological process
Evidence codes: IMP mutant phenotype

Genes annotated directly (2):
- PTHLH (parathyroid hormone like hormone): involved in, IMP PMID:23928032
- IHH (indian hedgehog): involved in, IMP PMID:23928032
